Organism: Homo sapiens
Source: HGNC gene groups

Members (3):
- VPS26C (VPS26 endosomal protein sorting factor C)
- VPS29 (VPS29 retromer complex component)
- VPS35L (VPS35 endosomal protein sorting factor like)

Gene group: Retriever complex
References: PMID:28892079.
Identifier: HGNC group 1556
